Organism: Candida parapsilosis CDC317
Source: Gene Ontology annotations
Aspect: cellular component
Evidence codes: IEA electronic annotation

Genes annotated directly (2):
- CPAR2_204760 (uncharacterized protein): located in, IEA
- SPC98 (Spc98p): located in, IEA

Further genes annotated to more specific terms (4):
YPT31, SEC8, CDC5, CPAR2_201560

GO term: spindle pole
Either of the ends of a spindle, where spindle microtubules are organized; usually contains a microtubule organizing center and accessory molecules, spindle microtubules and astral microtubules.
Identifier: GO:0000922
Parent terms: is a cellular anatomical structure; part of spindle
Child terms with annotated genes: meiotic spindle pole (4)
